Organism: Homo sapiens
Source: Enrichr library Rummagene signatures
Set type: gene sets mined from supplementary tables of open-access papers
Resource: https://rummagene.com/

Labelled up (219):
ABCA12, ACSL6, ACTA1, ACYP2, ADA, AK3, ALOX5, ANKRA2, ANKRD1, ANXA4, APOBEC3B, APOBEC3D, APOBEC3F, APOBEC3G, APOBEC3H, ARC, ARHGEF3, ASCC3, ASPA, ASTN2, ATF3, ATG4A, BAX, BBC3, BHLHE40,
BLCAP, BLOC1S2, BMP7, BTG1, BTG2, CA12, CAVIN2, CCDC51, CCDC90B, CCN2, CCND2, CCP110, CD44, CD82, CDH10, CDIP1, CDKN1A, CERS5, CES2, CLDN1, CMBL, COL13A1, COL7A1, CORO2B, CPE,
CPEB2, CPEB4, CPSF4, CSGALNACT1, CST5, CSTA, CTHRC1, CYFIP2, CYRIA, DCLK1, DDB2, DDR1, DGKA, DHRS3, DNAI3, DNMBP, DOCK8, DRAM1, DUSP14, DUSP5, DYRK3, EBI3, ENC1, EPHA2, EPN3,
FAM13C, FAS, FBXO22, FBXO32, FBXW7, FDXR, FGF1, FHL2, FLRT2, FOSL1, FOXD2, FUCA1, GADD45A, GASK1B, GDF15, GLRX, GLS2, GNAI1, GPR87, GPX1, GRHL3, HSD17B3, ICAM4, IGDCC4, IGFBP7,
INKA2, INPP1, IP6K3, ISCU, ITGA2, ITGA6, IVL, KITLG, KRT15, LAPTM5, LPXN, MAD1L1, MAMDC4, MARCHF11, MARCHF4, MAST4, MCC, MDM2, MICAL2, MIMS2, MYLK, NADSYN1, NECTIN4, NEFL, NINJ1,
NKAIN4, NLRP1, NTPCR, ORAI3, PADI4, PANK1, PANK2, PAPLN, PARD6G, PCDH7, PDE2A, PDE4C, PDLIM4, PGF, PHACTR3, PIDD1, PLCL2, PLCXD2, PLEKHF1, PLK3, POLH, PPFIBP1, PPM1D, PPP1R3C, PRKAB1,
PRKAB2, PSTPIP2, PTP4A1, PTPRE, PTPRU, RAD51C, RBPMS2, RFTN1, RGL1, RGMA, RNF19B, RPS27L, RRAD, RRM2B, SCIN, SCN2A, SCN4B, SDC4, SEMA3B, SERPINB5, SERPINE1, SERTAD1, SESN1, SFN, SLC12A4,
SLC16A10, SLC25A45, SLC52A1, SLC52A2, SLC9A1, SP110, SRSF8, SUGCT, SULF2, SUSD6, SYTL1, TAB3, TAFA2, TAP1, TEX9, TGFA, TIGAR, TIMM21, TLR3, TM7SF3, TMBIM1, TMEM200A, TMEM68, TNFAIP8, TNFRSF10A,
TNFRSF10B, TNFRSF10C, TNFRSF10D, TP53INP1, TRIAP1, TRIM35, TRIM38, TRIML2, TSGA10, TSKU, TSPAN10, TSPAN11, VWCE, XPC, ZBTB5, ZMAT3, ZNF266, ZNF561, ZNF562

Gene list: PMC4033189-elife02200s002.xlsx-Up In Menendez U2OS 223-Genes Bound And Upregualted By Nutlin And Or Doxorubicin In U2OS Cells Extracted From Menendez D Et Al Nucleic Acid Research 2013
Study: PMC4033189
